Organism: Homo sapiens
Source: Enrichr library PFOCR Pathways 2023
Set type: genes read from a pathway figure of a published paper
Resource: https://pfocr.wikipathways.org/

Genes (9):
- TSC2 (TSC complex subunit 2)
- STAT3 (signal transducer and activator of transcription 3)
- TRIB3 (tribbles pseudokinase 3)
- PTEN (phosphatase and tensin homolog)
- RHEB (Ras homolog, mTORC1 binding)
- GRB2 (growth factor receptor bound protein 2)
- PDK1 (pyruvate dehydrogenase kinase 1)
- TSC1 (TSC complex subunit 1)
- CD4 (CD4 molecule)

Set: PMC7913382 F6
Study: PMC7913382
